# JHH6

Organism: Homo sapiens
Source: Harmonizome dataset CCLE Cell Line Gene Mutation Profiles
Set type: cell line
Association: gene-cell line associations by mutation of gene in cell line
Measurement: gene mutation by hybrid capture sequencing

cell line derived from liver (Cancer Cell Line Encyclopedia)

Genes (73):
EDN1, VEGFC, RIPK4, MCM3AP-AS1, CHD1, FOXP1, SGK1, EPHA6, BCL2L1, HIF1A, RECQL4, CTTN, HNF1A, PDK4, NR1H2, CREB3L2, TTN, TRPS1, FANCF, PGR, MECOM, CDK11B, MAML3, AXIN1, NPR1,
PAX3, ADGRG4, KLK7, NF1, FLI1, NPAP1, ADAM28, LMTK2, CNTN5, NCAM1, EPHB6, ALPK2, STK31, MYLK, FN1, CHD8, CEP43, AFF4, NPM1, CASP1, MAST4, MAP3K1, CLTCL1, MMP20, NCOA3,
LRP1B, CACNB2, TCF3, HMMR, PDE4DIP, TMEM123, PIK3C2G, ITPR2, EGF, CASP9, VRK3, ITGB4, EEF1D, GRIA3, TET2, PIK3C2B, AKAP12, ILK, MAP3K14, PRKDC, DACH1, LIFR, STK26
